# protein/peptide distribution: abnormal (part 4 of 8)

Organism: Saccharomyces cerevisiae S288C
Source: Saccharomyces Genome Database phenotype annotations

The location(s) where the specified protein is found within the cell.

Genes whose perturbation gives this phenotype, continued:
- KCS1: null, classical genetics, Pho84p signal on the plasma membrane is significantly reduced in the null mutant PMID:42567923
- KES1: null, classical genetics, accumulates in the Golgi in addition to the plasma membrane PMID:16330752; null, systematic mutation set, type I mutants display a dot-like intracellular localization in addition to plasma membrane labeling PMID:16330752
- KHA1: null, classical genetics, increased amounts of Ccw14p in culture supernatant PMID:18628907; null, classical genetics, increased amounts of Cwp1p in culture supernatant PMID:18628907
- KIC1 (putative serine/threonine protein kinase KIC1): null, classical genetics, localizes weakly to both mother and daughter cell nuclei at the end of mitosis rather than being res PMID:12972564; null, classical genetics, does not localize to mother and daughter cell nuclei PMID:12972564; null, classical genetics, does not localize to mother or daughter cell nuclei PMID:12972564; 1 more
- KIN28: conditional, classical genetics, elevated temperature (37°C), decrease in the nuclear:cytoplasmic ratio of Rpb1p, suggestive of a positive regulatory role in RNAP PMID:34180355
- KIP1: null, classical genetics, sporulation media PMID:31964755
- KOG1: conditional, classical genetics, nutrient-rich medium | elevated temperature (37°C), precocious nuclear localization under nutrient-rich conditions PMID:21552543
- KRE5: conditional, systematic mutation set, elevated temperature (37°C), class I mutant; partial phenotype with some displaying asymmetric localization of Ace2p in telophase PMID:32878900
- KRR1: conditional, systematic mutation set, elevated temperature (37°C), class I mutant; partial phenotype with some displaying asymmetric localization of Ace2p in telophase PMID:32878900
- KSP1: null, classical genetics, filamentous growth conditions, localization shift to nucleus impaired PMID:18417610; reduction of function, classical genetics, filamentous growth conditions, localization shift to nucleus impaired PMID:18417610
- KSS1: null, classical genetics, filamentous growth conditions, localization shift to nucleus impaired PMID:18417610; reduction of function, classical genetics, filamentous growth conditions, localization shift to nucleus impaired PMID:18417610
- KTR6: null, classical genetics, accumulation of Mnn4p in ring-like and cortical ER structures and reduced amounts in dot-like Golgi  PMID:30842360
- LAS17: null, homozygous diploid, Arp2p still localizes to the cortex but is no longer organized in a polarized manner PMID:10512884; null, homozygous diploid, Arp3p still localizes to the cortex but is no longer organized in a polarized manner PMID:10512884; null, classical genetics, localization to actin cortical patches is lost; the C-terminal Vrp1p fragment exhibits diffuse cytop PMID:11742975; 3 more
- LAS21: null, classical genetics PMID:18628907; null, classical genetics, increased amounts of Ccw14p in culture supernatant PMID:18628907; null, classical genetics, increased amounts of Cwp1p in culture supernatant PMID:18628907
- LCB1: conditional, classical genetics, elevated temperature (37°C), reporter is missorted to the vacuole and no longer transported to the plasma membrane PMID:16330752; conditional, classical genetics, elevated temperature (37°C), mislocalized from the plasma membrane to the cytoplasm in a punctate pattern PMID:19254924; conditional, classical genetics, elevated temperature (39°C), percentage of cells containing a polarized localization of exocyst subunit Exo70p in the bud is decr PMID:32257111; 4 more
- LDB16: null, classical genetics, a fragment of Spo20p containing an amphipathic helix, localizes to the cell periphery similar to wt  PMID:26572621; null, classical genetics, amphipathic helix containing proteins including: Pct1p, Kes1p, Vps13p and Gvp36p are ectopically loc PMID:26572621; null, classical genetics, many peripheral membrane proteins are enriched in lipid droplets (LDs); for example, nuclear/ER memb PMID:26572621
- LDB17: null, systematic mutation set, type I mutants display a dot-like intracellular localization in addition to plasma membrane labeling PMID:16330752
- LDB19: null, classical genetics, increased abundance of Ste2p at the plasma membrane indicative of defective internalization PMID:24820415
- LDO16: null, classical genetics, sporulation, increased percentage of cells containing Spr1-GFP in ascal cytoplasm PMID:19779569; null, systematic mutation set, Pdr16-Cherry no longer targeted to lipid droplets (LD) PMID:29187527
- LDO45: null, systematic mutation set, Pdr16-Cherry no longer targeted to lipid droplets (LD) PMID:29187527
- LEM3: null, classical genetics, reduced temperature (18°C), localized to the bud tip in late mitotic cells PMID:17981141; null, classical genetics, reduced temperature (18°C), localized to the bud tip in late mitotic cells; 48% of cells PMID:17981141; null, classical genetics, reduced plasma membrane accumulation of Tat2p PMID:23250744
- LIF1: null, systematic mutation set, type II mutants exhibit exaggerated vacuolar and reduced plasma membrane labeling PMID:16330752
- LIN1: null, systematic mutation set, type I mutants display a dot-like intracellular localization in addition to plasma membrane labeling PMID:16330752
- LOH1: null, classical genetics, sporulation, increased percentage of cells containing Spr1-GFP in ascal cytoplasm PMID:19779569
- LOS1: null, classical genetics, localizes exclusively to the cytoplasm PMID:19466602
- LRS4: null, classical genetics, nucleolar localization is lost; Csm1p is found throughout the nucleus and partly in the cytoplasm PMID:12689592; null, homozygous diploid, kinetochore localization of Csm1p at late pachytene is drastically reduced PMID:12689592; null, homozygous diploid, kinetochore localization of Mam1p at late pachytene is drastically reduced PMID:12689592; 1 more
- LSB1: null, systematic mutation set, type I mutants display a dot-like intracellular localization in addition to plasma membrane labeling PMID:16330752
- LSB3: null, classical genetics, reduction in the quantity of the Ecm25p C-terminal region localizing to actin cortical patches PMID:34010635
- LSM1: null, classical genetics PMID:12206772
- LSM6: null, classical genetics, Lsm1p localization to P-bodies is reduced relative to wild type under osmotic stress/starvation cond PMID:22842922
- LST4: unspecified, classical genetics, ammonia medium, Gap1p is absent from the plasma membrane, but is located in the ER and Golgi, compared to wt cells w PMID:9409822; null, classical genetics PMID:16361226
- LST7: unspecified, classical genetics, ammonia medium, Gap1p is absent from the plasma membrane, but is located in the ER and Golgi, compared to wt cells w PMID:9409822
- LST8: unspecified, classical genetics, ammonia medium, Gap1p is absent from the plasma membrane, but is located in the ER and Golgi, compared to wt cells w PMID:9409822
- LYS1: null, classical genetics, loss of PTS1-dependent peroxisomal localization of Pls1p on both control and lysine-deprived media;  PMID:35563734; overexpression, classical genetics, increased peroxisomal localization of Pls1p in both control and lysine-deprived media PMID:35563734
- MAD2: null, homozygous diploid, in tetrad formers (undergo two meiotic divisions) Cdc14p is released from the nucleolus before both  PMID:21697504
- MAK10: null, classical genetics, mislocalization of Arl1p, a Golgi-derived protein, to the cytosol PMID:15077114; null, classical genetics, mislocalization of Imh1p, a Golgi-derived GRIP domain protein, to the cytoplasm PMID:15077113; null, classical genetics PMID:15911569; 2 more
- MAK3: null, classical genetics, mislocalization of Arl1p, a Golgi-derived protein, to the cytosol PMID:15077114; null, classical genetics, mislocalization of Imh1p, a Golgi-derived GRIP domain protein, to the cytoplasm PMID:15077113; null, classical genetics PMID:15911569; 5 more
- MAK31: null, classical genetics, mislocalization of Imh1p, a Golgi-derived GRIP domain protein, to the cytoplasm PMID:15077113; null, classical genetics PMID:15911569
- MAM1: null, homozygous diploid, kinetochore localization of Csm1p and Lrs4p at late pachytene is drastically reduced PMID:12689592; null, classical genetics, sporulation, increased percentage of cells containing Spr1-GFP in ascal cytoplasm PMID:19779569
- MCD1: repressible, classical genetics, anaphase-like state, Smc3p is rapidly lost from chromatin in cdc20-arrested cells that are in an anaphase-like state PMID:36196991
- MCH5: null, classical genetics, accumulates in the endosome in addition to the plasma membrane PMID:16330752; null, systematic mutation set, reporter displays dot-like intracellular localization; vacuolar staining is absent; delivery to the  PMID:16330752
- MCK1: null, classical genetics PMID:16361226
- MDH2: null, classical genetics, Reporter is partially cytosolic and partially peroxisomal PMID:19118449; null, systematic mutation set, Reporter is partially cytosolic and partially peroxisomal PMID:19118449
- MDL1 (ATP-binding cassette permease MDL1): null, classical genetics, oligopeptides of 6-20 amino acids are not exported from the mitochondrion PMID:11251115; reduction of function, classical genetics, oligopeptides of 6-20 amino acids are not exported from the mitochondrion PMID:11251115
- MDL2 (ATP-binding cassette permease MDL2): null, systematic mutation set, type II mutants exhibit exaggerated vacuolar and reduced plasma membrane labeling PMID:16330752
- MDM1: null, systematic mutation set, pattern of Mup1p internalization in the presence of methionine suggests an endocytosis defect PMID:26283797; null, classical genetics, methionine-depletion, in contrast to wt cells where there is robust delivery and accumulation of Mup1-pH (fusion of Mup1p  PMID:42202073; null, classical genetics, methionine-free | stationary, in contrast to wt cells where plasma membrane (PM)-localized Mup1-pH (fusion of Mup1p to pHluorin, a PMID:42202073
- MDM36: null, classical genetics, decrease in the mitochondrial colocalization of Num1p and Dnm1p PMID:20505073; null, classical genetics, fermentable and non-fermentable carbons sources, decrease in the number of Dnm1p complexes at mitochondrial tips PMID:20505073; null, classical genetics, Num1p is distributed in small clusters that uniformly circumscribe the cortex and is found in region PMID:23341591; 1 more
- MDR1: null, classical genetics, relative to wt where Dnf2p localizes to the cell surface, concentrating at the small bud cortex and  PMID:22177957
- MDS3 (Mds3p): null, classical genetics, Mdh2p no longer localizes to the peroxisomes, as it is unable to piggyback in the absence of the per PMID:33177075; repressible, classical genetics, Mdh2p only appears in puncta, representing the peroxisome, when the GAL promoter is induced but not  PMID:33177075
- MEC1: conditional, classical genetics, elevated temperature (37°C), Sod1p fails to localize to the nucleus under oxidative stress PMID:24647101; null, classical genetics, reduction in the asymmetric localization of Kar9 to the daughter-bound (old) spindle pole body; expe PMID:37918324
- MEF1: null, systematic mutation set, type II mutants exhibit exaggerated vacuolar and reduced plasma membrane labeling PMID:16330752
- MEH1: unspecified, classical genetics, loss of membrane association, fractionates to soluble fraction PMID:16732272; null, classical genetics, atmospheric pressure (0.1MPa), Tor1p localizes to the vacuolar membrane, cytoplasm and occasionally foci at atmospheric pressure in PMID:32801125; null, classical genetics, high pressure (25MPa), Tor1p remains localized to the vacuolar membrane and cytoplasm but rarely to foci at high pressure i PMID:32801125
- MET18: null, systematic mutation set, type I mutants display a dot-like intracellular localization in addition to plasma membrane labeling PMID:16330752
- MET30: conditional, classical genetics, permissive temperature (25°C), Mif2p is mislocalized to non-centromeric chromatin in cells with mislocalized Cse4p, as assayed by c PMID:32032354; conditional, classical genetics, permissive temperature (25°C), increased levels of Cse4p at centromeres (CENs) relative to wt, using genome-wide ChIP-seq and ChIP- PMID:32032354; conditional, classical genetics, permissive temperature: (25°C), Cse4p is mislocalized to non-centromeric chromatin as assayed by chromosome spreads; 4-fold increase PMID:32032354; 1 more
- MET7: null, classical genetics, 5-fold increase in the quantity of Ddc2-GFP foci, indicative of endogenous DNA damage PMID:31647103
- MEU1: null, classical genetics, Pis1p is mislocalized from endosomes to the vacuole PMID:37301365; null, classical genetics, Sac1p is mislocalized from the endoplasmic reticulum to the vacuole PMID:37301365; null, classical genetics, Vps34p is mislocalized from the cytoplasm to endosomes PMID:37301365; 4 more
- MGA2 (Mga2p): null, classical genetics, iron-deficient | bathophenanthroline disulfonic acid (100μM), pronounced mislocalization of Aft1p to the vacuole, rather than the nucleus in response to iron limi PMID:41988931; null, classical genetics, iron-deficient | bathophenanthroline disulfonic acid (100μM), reduced association of Nvj1p with the nucleus-vacuole junction (NVJ) in response to iron limitation  PMID:41988931; null, classical genetics, iron-deficient | bathophenanthroline disulfonic acid (100μM), significant mislocalization of Tis11p (Cth2) to the vacuole in the null mutant compared to wt cells  PMID:41988931
- MHR1: null, systematic mutation set, type I mutants display a dot-like intracellular localization in addition to plasma membrane labeling PMID:16330752
- MIA40: repressible, classical genetics, Cmc1p and Coa4p not localized to mitochondria PMID:19703468
- MIF2: conditional, classical genetics, elevated temperature (37°C), localization of Ctf19p to the centromere (CENIII) is defective PMID:14581449; conditional, classical genetics, elevated temperature (37°C), localization of Mtw1p to the centromere (CENIII) is defective PMID:14581449; conditional, classical genetics, elevated temperature (37°C), recruitment of Ctf19p, a COMA complex subunit, to centromeres (CENIV) is defective PMID:18701705; 4 more
- MKS1: null, classical genetics, decreased protein aggregation PMID:40456447
- MLC1: repressible, classical genetics, synchronized, localization of Iqg1p to the bud neck is reduced from 18% in control cells to 1.4% of mutant cells PMID:11082046; conditional, classical genetics, permissive temperature (23°C), Myo1p targeting to the bud neck division site during cytokinesis is lost at the time of septin hourg PMID:21173112
- MLH1: null, classical genetics, reduction in Abf1p occupancy at the silent mating-type loci, HMR-E and HML-E PMID:32469861; null, classical genetics, reduction in Rap1p occupancy at the silent mating-type loci, HMR-E and HML-E PMID:32469861; null, classical genetics, reduction in Sir1p occupancy at the silent mating-type loci, HMR-E and HML-E PMID:32469861; 2 more
- MLP1: null, classical genetics, heat shock (42°C), Nab2p does not form intranuclear foci in response to heat shock PMID:20823268
- MLS1: null, classical genetics, cytosolic activity and protein levels of fumarase are decreased, although total cellular fumarase ac PMID:19415796
- MMS21: conditional, classical genetics, 40S ribosomal subunit protein Rps2p accumulates in the nucleus; suppressed by deletion of rpl19a PMID:27510371; conditional, classical genetics, 60S ribosomal subunit protein Rpl25p accumulates in the nucleolus; suppressed by deletion of rpl19a PMID:27510371
- MNN10: null, systematic mutation set, vacuolar staining is absent but delivery to the plasma membrane is normal or enhanced PMID:16330752
- MNN11: null, systematic mutation set, vacuolar staining is absent but delivery to the plasma membrane is normal or enhanced PMID:16330752; null, homozygous diploid, systematic mutation set PMID:19064668
- MNN9: null, systematic mutation set, vacuolar staining is absent but delivery to the plasma membrane is normal or enhanced PMID:16330752
- MOB1: null, classical genetics, increased localization to Kic1p, Tao3p, Hym1p and Sog2p to the cell cortex of both small and large b PMID:12972564; activation, classical genetics, increased localization to nucleus prior to anaphase PMID:33481703
- MOB2 (Mob2p): null, classical genetics, Ace2p is present in both mother and daughter cell nuclei rather than being asymmetrically localized  PMID:11747810; null, classical genetics, alpha-factor block release, localization to the bud tip and bud neck is lost during budding and Cbk1p localizes to both mother a PMID:11747810; conditional, classical genetics, elevated temperature (37°C), class III mutant; strong symmetric localization of Ace2p in anaphase-telophase mother and daughter c PMID:32878900; 1 more
- MON1: null, classical genetics, accumulates in the Golgi/endosome in addition to the plasma membrane PMID:16330752; null, systematic mutation set, type I mutants display a dot-like intracellular localization in addition to plasma membrane labeling PMID:16330752; null, classical genetics PMID:22593205; 3 more
- MON2: null, classical genetics, depleted from the plasma membrane and accumulates on internal membranes; similar results seen with S PMID:16301316; null, classical genetics, majority of cells shows a diffuse cytoplasmic localization compared to late Golgi localization obser PMID:16301316
- MOT2 (CCR4-NOT core ubiquitin-protein ligase subunit MOT2): null, classical genetics, some Egd2p is mislocalized to the plasma membrane from its typical cytoplasmic localization PMID:16926149
- MPF1: null, classical genetics, increase in the co-localization of tail-anchored protein Fis1p with the peroxisomal marker Pex3-GFP, PMID:40175596; null, classical genetics, increase in the co-localization of tail-anchored protein Gem1p with the peroxisomal marker Pex3-GFP, PMID:40175596
- MPS1: conditional, classical genetics, elevated temperature (34°C), reduction in the Spc42p incorporation into SPBs; rarely appears as two discrete foci compared to 92% PMID:12486115; conditional, systematic mutation set, elevated temperature (37°C), class I mutant; partial phenotype with some displaying asymmetric localization of Ace2p in telophase PMID:32878900
- MPS2: conditional, classical genetics, elevated temperature (37°C), decrease in the amount of Cdc31p at the spindle pole body PMID:16923827; conditional, classical genetics, elevated temperature (37°C), decrease in the number of cells containing Mps3p, and a decrease in the amount of Mps3p at the SPB;  PMID:16923827; repressible, homozygous diploid, meiosis, localization of Csm4p to telomeres is dependent on Mps2 PMID:32967926; 2 more
- MPS3: conditional, classical genetics, elevated temperature (34°C), reduction in Spc42p incorporation into SPBs; 45% of cells incorporate Spc42p into the SPB compared t PMID:12486115; conditional, classical genetics, elevated temperature (36°C), decrease in the amount of Cdc31p at the SPB; visible at the SPB in only 54% of cells PMID:12486115; reduction of function, classical genetics, increased number of telomeric foci which localize to the nuclear interior in S phase, rather than be PMID:21822217; 3 more
- MRE11: null, classical genetics PMID:16361226; null, classical genetics, no obvious foci; diffused fluorescence in the entire nucleus PMID:19001125; null, classical genetics, premature appearance of nucleolar Rad52p foci during aging prior to the nuclear size threshold that  PMID:39587368
- MRM1: null, systematic mutation set, Pdr16-Cherry no longer targeted to lipid droplets (LD) PMID:29187527
- MRP20: null, systematic mutation set, type I mutants display a dot-like intracellular localization in addition to plasma membrane labeling PMID:16330752
- MRPL1: null, systematic mutation set, type I mutants display a dot-like intracellular localization in addition to plasma membrane labeling PMID:16330752
- MRPL15: null, systematic mutation set, type I mutants display a dot-like intracellular localization in addition to plasma membrane labeling PMID:16330752
- MRPL16: null, systematic mutation set, type II mutants exhibit exaggerated vacuolar and reduced plasma membrane labeling PMID:16330752
- MRPL35: null, systematic mutation set, vacuolar staining is absent but delivery to the plasma membrane is normal or enhanced PMID:16330752
- MRPL50: null, systematic mutation set, type I and II mutants display a dot-like intracellular localization, exaggerated vacuolar labeling,  PMID:16330752
- MRPL6: null, systematic mutation set, Pdr16-Cherry no longer targeted to lipid droplets (LD) PMID:29187527
- MRPL8: null, systematic mutation set, type I mutants display a dot-like intracellular localization in addition to plasma membrane labeling PMID:16330752
- MRS6: reduction of function, classical genetics, concentration of Sfp1p in the nucleus is reduced at 25 deg C and further reduced at 37 deg C PMID:19328065
- MRT4: null, classical genetics, L25 (Rpl25p) and L11 (Rpl11p) accumulate in the nucleus suggesting impaired nuclear export of pre-60 PMID:19797079
- MRX14: null, systematic mutation set, type I mutants display a dot-like intracellular localization in addition to plasma membrane labeling PMID:16330752
- MRX6: null, classical genetics PMID:16361226
- MRX8: null, systematic mutation set, type II mutants exhibit exaggerated vacuolar and reduced plasma membrane labeling PMID:16330752
- MSB3: null, classical genetics, localizes to the vacuole limiting membrane, rather than to endosomal punctate structures PMID:22748138; null, classical genetics, Vps21p is mislocalized to the vacuole PMID:22593206; reduction of function, classical genetics, Vps21p is mislocalized to the vacuole PMID:22593206
- MSC1: null, classical genetics, late M, reduction in the localization of Rad52p to the nuclear periphery in late-M phase arrested cells (cdc PMID:39021806
- MSG5: overexpression, classical genetics, decreased nuclear accumulation of Fus3p in response to pheromone treatment PMID:17963515
- MSH2: null, systematic mutation set, type II mutants exhibit exaggerated vacuolar and reduced plasma membrane labeling PMID:16330752; null, classical genetics, reduction in Abf1p occupancy at the silent mating-type loci, HMR-E and HML-E PMID:32469861; null, classical genetics, reduction in Rap1p occupancy at the silent mating-type loci, HMR-E and HML-E PMID:32469861; 3 more
- MSH5 (MutS family protein MSH5): null, classical genetics PMID:15066280
- MSN2: overexpression, classical genetics, Gnp1p accumulates on the plasma membrane with reduced intracellular levels, indicative of defective  PMID:31640922
- MSN5: null, systematic mutation set, vacuolar staining is absent but delivery to the plasma membrane is normal or enhanced PMID:16330752; null, classical genetics, Similar results were seen when Psy4p, Pds1p or Whi5p were used as reporters PMID:19520826; null, classical genetics PMID:20032305; 1 more
- MSP1: null, classical genetics PMID:24821790
- MSS116: null, systematic mutation set, type I mutants display a dot-like intracellular localization in addition to plasma membrane labeling PMID:16330752
- MSS2: null, systematic mutation set, type I mutants display a dot-like intracellular localization in addition to plasma membrane labeling PMID:16330752
- MSS4: conditional, classical genetics, elevated temperature (38°C), accumulates in the cytoplasm rather than at the cell periphery PMID:12015967; conditional, classical genetics, elevated temperature (37°C), decreased accumulation in cortical punctate structures (plasma membrane) PMID:15372071; conditional, classical genetics, elevated temperature (38°C), redistribution from the plasma membrane to the cytoplasm PMID:15689497; 9 more
- MTC6: null, classical genetics, high pressure (125MPa), localization of Tat2p to the plasma membrane is decreased in the null mutant at high pressure; becom PMID:38918055
- MTW1: repressible, homozygous diploid, metaphase I arrested cells, localization of Mam1p to kinetochores in meiosis I is severely reduced PMID:23861669; conditional, classical genetics, elevated temperature (35°C), class I mutant; percentage of telophase cells with Ace2p localized only to daughter nuclei decreased PMID:32878900; conditional, systematic mutation set, elevated temperature (37°C), class I mutant; partial phenotype with some displaying asymmetric localization of Ace2p in telophase PMID:32878900; 1 more
- MVP1: null, classical genetics, decrease in the quantity of Gyp7p positive puncta in the endolysosomal system than in wt cells PMID:38536036
- MYO1 (myosin 1): null, homozygous diploid, localization of Mlc2p to the actomyosin contractile ring as completely abolished PMID:15210731; null, classical genetics, localizes to the bud neck in large budded cells, but appearance and behavior are abnormal PMID:19528296; null, classical genetics, wild-type polarized secretion is localized asymmetrically to periplasmic space on daughter side of c PMID:12504909; 1 more
- MYO2: conditional, classical genetics, elevated temperature (36°C), 2C DNA content and half of arrested cells contain two nuclei PMID:2016335; conditional, classical genetics, permissive temperature (25°C), Ypt11p is dispersed and found around the nuclei and cell cortex of both mother cells and the bud rat PMID:12391144; conditional, classical genetics, Mmr1p is depolarized in almost all regions of the mitochondria relative to wt where Mmr1p localizes  PMID:15201867; 4 more
- NAM7: null, classical genetics, no accumulation in P-bodies PMID:16777600
- NAP1: null, homozygous diploid, loss of detectable localization to neck in large fraction of cells PMID:10805747; null, homozygous diploid, undetectable at neck in majority of cells PMID:10805747; null, classical genetics, Nba1p fails to localize to cytokinesis remnants (CRMs) PMID:25416945; 1 more
- NBA1: null, classical genetics, Nis1p fails to localize to the cell division site and to cytokinesis remnants (CRMs) PMID:25416945; null, classical genetics, maintenance of Aim44p at the bud neck, the site of cell division, is impaired from midanaphase on af PMID:28148650; null, classical genetics, very few large budded cells localize Rga1p to old division sites PMID:29074565; 1 more
- NBL1: conditional, classical genetics, elevated temperature (37°C) PMID:19158380
- NBP1: conditional, systematic mutation set, elevated temperature (37°C), class I mutant; partial phenotype with some displaying asymmetric localization of Ace2p in telophase PMID:32878900
- NCE102: null, homozygous diploid, systematic mutation set PMID:19064668; null, classical genetics, decreased number of eisosomes; 2-fold fewer than wt PMID:19564405
- NCR1: null, systematic mutation set PMID:32487688; null, systematic mutation set, localization of Prk1p changes from actin cortical patches in wt cells to diffuse cytoplasmic in the  PMID:32487688; null, systematic mutation set, localization of She4p changes from cytoplasmic in wt cells to punctate in the null PMID:32487688
- NDC80: repressible, classical genetics, alpha-factor block release, reduction in the localization of Stu1p to detached kinetochores; Stu1p instead associates with inter PMID:19952112
- NDJ1: null, homozygous diploid, meiosis, localization of Csm4 to telomeres is dependent on Ndj1 PMID:32967926
- NDL1: null, systematic mutation set, type I mutants display a dot-like intracellular localization in addition to plasma membrane labeling PMID:16330752
- NET1: reduction of function, classical genetics, synchronized, loss of the transient release of Cdc14p from the nucleolus of synchronized cells in early anaphase;  PMID:15273393; reduction of function, classical genetics, synchronized, loss of most of the transient release of Cdc14p from the nucleolus of synchronized cells in early an PMID:15273393; reduction of function, homozygous diploid, meiosis I, delay in release of Cdc14p from the nucleolus during early- and mid-anaphase of meiosis I; by late a PMID:37530060
- NIS1: null, classical genetics, Nba1p fails to localize to cytokinesis remnants (CRMs) PMID:25416945; null, classical genetics, very few large budded cells localize Rga1p to old division sites PMID:29074565; overexpression, classical genetics, loss of Nba1p from the bud neck and relocalization to the cytosol, along with increased cytosolic Ni PMID:30341817
- NMD2: null, classical genetics, increased accumulation in P-bodies; Nam7p, Dcp1p, Xrn1p, Dhh1p, Pat1p, Lsm1p also show increased acc PMID:16777600; null, classical genetics, no accumulation in P-bodies PMID:16777600
- NMD5: null, classical genetics PMID:9852143
- NNF1: conditional, systematic mutation set, elevated temperature (37°C), class I mutant; partial phenotype with some displaying asymmetric localization of Ace2p in telophase PMID:32878900
- NOG1: dominant negative, classical genetics, Gal induced expression of Nog1-DN caused Mrt4-GFP to be mislocalized to the cytoplasm after 3 hrs PMID:31909713
- NOG2: dominant negative, classical genetics, accumulation of Rpl25p in the nucleolus, indicative of a block in pre-60S nuclear export PMID:24240281; conditional, systematic mutation set, elevated temperature (37°C), class I mutant; partial phenotype with some displaying asymmetric localization of Ace2p in telophase PMID:32878900
- NOP2: conditional, systematic mutation set, elevated temperature (37°C), class I mutant; partial phenotype with some displaying asymmetric localization of Ace2p in telophase PMID:32878900

Child terms with annotated genes: protein/peptide distribution: abnormal (dimethyl diselenide) (1); protein/peptide distribution: abnormal (sirolimus) (14); protein/peptide distribution: abnormal (methyl methanesulfonate) (9); protein/peptide distribution: abnormal (1-NM-PP1) (2); protein/peptide distribution: abnormal (latrunculin A) (2); protein/peptide distribution: abnormal (disodium 4,7-diphenyl-1,10-phenanthroline 4',4''-disulfonate) (1); protein/peptide distribution: abnormal (sodium chloride) (6); protein/peptide distribution: abnormal (glucose) (2); protein/peptide distribution: abnormal (Calcofluor White) (2); protein/peptide distribution: abnormal (hydroxyurea) (2); protein/peptide distribution: abnormal (nocodazole) (2); protein/peptide distribution: abnormal (ethanol) (4); protein/peptide distribution: abnormal (L-cysteine) (1); protein/peptide distribution: abnormal (hydrogen peroxide) (1); protein/peptide distribution: abnormal (lysine) (1); protein/peptide distribution: abnormal (leptomycin B) (1); protein/peptide distribution: abnormal (benomyl) (1); protein/peptide distribution: abnormal (phleomycin D1) (2); protein/peptide distribution: abnormal (L-methionine) (1); protein/peptide distribution: abnormal (phleomycin) (1); protein/peptide distribution: abnormal (acetic acid) (1); protein/peptide distribution: abnormal (1-NA-PP1) (1); protein/peptide distribution: abnormal (galactose) (1); protein/peptide distribution: abnormal (CK-666) (1)
